Organism: Homo sapiens
Source: ChEA3 tissue library, fibroblast
Content: genes co-expressed with the factor in samples of this tissue

Co-expressed genes (300):
GPR171, RP1-107N3.1, AL590762.11, TRIM77BP, OXER1, ASPRV1, BNIP3P26, NPM1P49, PRDX2P1, CLCNKA, H2AC10P, AC114812.10, FCRL4, RP11-445O16.2, TPTE2P3, RNFT1P2, OR2H2, RPS24P1, HMGN1P28, H2AZP1, CLUHP4, GPS2P2, PTPN2P1, RP11-874G11.1, RBMX2P2,
RP11-745A24.2, CT55, ARIH2OS, SEPTIN7P4, KCNJ18, GUCA1A, RP11-699A7.1, AL022578.1, CD5, HSPE1P25, MTND6P2, RP11-487I5.4, GLULP6, HDAC1P1, RFESD, TRIM80P, AC098824.6, SYF2P2, MOGAT2, FAR1P1, RP1-315G1.1, RP11-74E24.2, RP11-667M19.4, RPL23AP45, RP11-592P9.3,
RP11-665E10.3, RP13-379L11.3, AP005242.1, CTD-2544L4.1, DNAJC3, SEPHS1P4, FRG1EP, STPG3, RP11-697N18.1, RPL17P37, GLUD1P3, RP11-417J1.3, ARG1, MEIS1, HMGB1P36, POGLUT1, TRIM6-TRIM34, CPSF4L, GYS2, RP11-322A17.1, DNAJC19P7, GDF9, ASMT, AC007562.1, RP11-108A14.2,
RP11-421E17.4, DCAF13P3, AC016724.6, RP11-556O9.3, RP11-85D18.1, TMEM144, RP11-118B18.3, RP11-986E7.2, CFAP126, TVP23BP2, RP5-1147A1.2, PRR25, AXL, AC003006.7, RP11-478C6.5, PTTG1P1, B3GALNT1P1, YTHDF2P1, WNT10B, LAP3P1, KRT8P22, ENPP7P14, CTD-2528L19.4, CTC-471J1.10, ARL14,
RP3-450M14.1, FES, PRDX3, RCC2P6, YWHAQP6, DNAJC28, RP11-362F19.2, RP11-74M13.5, RP11-168A11.4, RP11-688H10.1, CTTN, GLIPR1L2, TEFM, UQCRHP2, NACAP6, AC092066.6, ADH5P3, TACR2, TSSK3, CLCNKB, RP11-507K12.1, TUBBP9, CTD-2547L16.3, LRP2BP, RP11-124G5.1,
GIPR, PCDHGA6, TMIGD3, RP11-163O19.1, CDH6, RP11-242C24.3, OR4F3, MAK16, CAMK2D, RP11-90D4.4, SRGAP1, ANKRD20A8P, ZNF16, MTMR7, ETNK1, HDHD2, TACR1, C17orf78, RPS16P8, RPL23AP49, CNOT2, RP11-88E18.1, CCDC126, SLC18A1, CTD-2192J16.24,
SUPT3H, POTEC, IL5, MPP3, UNC93B3, RUFY2, AC000081.2, ZFP64, SEMA3A, CFAP46, RP11-427P5.3, CA5B, TECRL, RP11-723O4.6, PAG1, SIKE1, NEK11, DCAF16, RP11-113K21.1, LCOR, LDHC, ANKRD20A3P, NPL, C4orf51, TMEM33,
SGPL1, FAUP1, AC007229.3, NUDT13, P2RX1, DYNLT1, AC016772.4, RP11-79D8.2, RP1-317E23.6, TECTA, ERCC8, CTB-1I21.2, ABCC11, TFAP2C, KB-1517D11.2, AL358852.1, TULP2, TMED4, AKR1B1P2, SFTPB, CLDN2, KLHDC1, NEK5, CTD-2022H16.3, IFNGR1,
RP11-20L24.1, TSPYL1, RP11-52I18.1, KCNQ4, POTEH, HERPUD1, KRT8P35, NDUFA5P1, SLC17A5, RP1-305B16.3, RCC2P7, RPL17P1, AP003068.18, RAB33A, AQP11, AGAP7P, TMEM263, CTC-512J12.7, MISFA, RP11-96J15.1, SLC26A2, TENT5C, KLHL33, SLC10A7, NDUFA5P3,
HSPE1P13, COG8, KRTAP4-11, MKRN9P, AC254944.1, SMU1, PPP3CA, CD82, CFAP20, VMP1, RNF128, STX17, INTS2, PRPS2, AC002310.13, MTND5P3, CSF1R, MTND4P1, IGHEP2, RBPMS2P1, AP002962.1, ANP32BP2, SH2D1B, COX6CP12, XKR9,
SOCS5P4, AL445183.1, MLLT11, SLC30A7, SPIN2B, RP11-2C24.5, RCOR3, RP11-153M7.3, OPHN1, RP11-114M5.1, RP11-272L13.2, RP11-454F8.2, TRGV5P, CTC-224D3.1, AC009237.2, CRYBB2P1, LRRN3, GADL1, GAPDHP24, NF2, BOLA2P3, APOL5, SYS1-DBNDD2, AMER2, MOSPD2,
MTPAP, TESPA1, SERPINA10, EIF4E, CTD-2192J16.20, KANSL1L, PTBP2, GS1-114I9.3, ARHGAP15, SPDYE2B, CACNA1D, PSENEN, ZNF550, WDR82P2, RP11-115N12.1, RP11-557B9.1, PACSIN1, NLRP11, KCNC4, ZCCHC7, RP11-74M13.4, C2orf81, AC017081.1, AC017081.3, MROH6

Transcription factor: ZNF474 (zinc finger protein 474)
